microRNA set: protein autoubiquitination (GO:0051865)
Species: Homo sapiens
Database: miEAA, GO Annotations indirect mature

microRNAs (1234):
hsa-miR-3689b-3p, hsa-miR-125b-5p, hsa-miR-605-5p, hsa-miR-6878-5p, hsa-miR-615-3p, hsa-miR-4306, hsa-miR-6814-5p, hsa-miR-15a-5p, hsa-miR-6756-5p, hsa-miR-361-5p, hsa-miR-5688, hsa-miR-4697-3p, hsa-miR-6080, hsa-miR-122-3p, hsa-miR-6076, hsa-miR-6514-5p, hsa-miR-18b-5p, hsa-miR-5003-3p, hsa-miR-1226-3p, hsa-miR-4274, hsa-let-7b-5p, hsa-miR-1972, hsa-miR-4269, hsa-miR-6778-5p, hsa-miR-6797-5p,
hsa-miR-935, hsa-miR-3160-3p, hsa-miR-6722-3p, hsa-miR-4668-5p, hsa-miR-5700, hsa-miR-7106-3p, hsa-miR-411-5p, hsa-miR-641, hsa-miR-374a-5p, hsa-miR-192-5p, hsa-miR-494-5p, hsa-miR-4262, hsa-miR-6127, hsa-miR-1264, hsa-miR-548t-3p, hsa-miR-217-5p, hsa-miR-744-5p, hsa-miR-218-2-3p, hsa-miR-302c-5p, hsa-miR-6824-5p, hsa-miR-4257, hsa-miR-1184, hsa-miR-324-3p, hsa-miR-3688-3p, hsa-miR-4268,
hsa-miR-664b-3p, hsa-miR-4282, hsa-miR-4649-3p, hsa-miR-6504-3p, hsa-miR-548n, hsa-miR-1322, hsa-miR-548x-5p, hsa-miR-17-5p, hsa-miR-4284, hsa-miR-3158-5p, hsa-miR-378j, hsa-miR-5194, hsa-miR-3668, hsa-miR-892b, hsa-miR-769-5p, hsa-miR-92a-1-5p, hsa-miR-6848-3p, hsa-miR-1251-3p, hsa-miR-4797-5p, hsa-miR-4692, hsa-miR-802, hsa-miR-34c-3p, hsa-miR-4290, hsa-miR-4531, hsa-miR-4735-3p,
hsa-miR-542-3p, hsa-miR-4762-5p, hsa-miR-6766-5p, hsa-miR-6862-3p, hsa-miR-1271-3p, hsa-miR-6804-3p, hsa-miR-6729-3p, hsa-miR-5687, hsa-miR-1185-2-3p, hsa-miR-3934-5p, hsa-miR-4757-5p, hsa-miR-1343-5p, hsa-miR-493-5p, hsa-miR-122-5p, hsa-miR-3128, hsa-miR-6763-5p, hsa-miR-892c-5p, hsa-miR-3681-3p, hsa-miR-6744-5p, hsa-miR-378a-5p, hsa-miR-4725-3p, hsa-miR-4667-3p, hsa-miR-5692b, hsa-miR-1245a, hsa-miR-6502-5p,
hsa-miR-4524b-5p, hsa-miR-548e-3p, hsa-miR-8055, hsa-miR-7853-5p, hsa-miR-20a-3p, hsa-miR-1297, hsa-miR-155-5p, hsa-miR-4761-3p, hsa-miR-548c-3p, hsa-miR-6769a-5p, hsa-miR-432-5p, hsa-miR-6165, hsa-miR-3617-5p, hsa-miR-98-5p, hsa-miR-6765-5p, hsa-miR-187-5p, hsa-miR-4763-3p, hsa-miR-744-3p, hsa-miR-516a-5p, hsa-miR-101-3p, hsa-miR-6129, hsa-miR-3663-3p, hsa-miR-193a-3p, hsa-miR-7855-5p, hsa-miR-141-5p,
hsa-miR-4688, hsa-miR-200c-5p, hsa-miR-6893-3p, hsa-miR-6086, hsa-miR-4742-3p, hsa-miR-203a-5p, hsa-miR-512-3p, hsa-miR-3972, hsa-miR-92a-2-5p, hsa-miR-4656, hsa-miR-6893-5p, hsa-miR-526b-5p, hsa-miR-6846-5p, hsa-miR-4271, hsa-miR-223-5p, hsa-miR-2276-3p, hsa-miR-1268b, hsa-miR-8079, hsa-miR-550a-5p, hsa-miR-6727-3p, hsa-miR-221-3p, hsa-miR-425-3p, hsa-miR-204-3p, hsa-miR-149-3p, hsa-miR-591,
hsa-miR-21-5p, hsa-miR-212-3p, hsa-miR-4478, hsa-miR-6778-3p, hsa-miR-550a-3-5p, hsa-miR-548as-5p, hsa-miR-3606-3p, hsa-miR-5589-5p, hsa-miR-6844, hsa-miR-6764-5p, hsa-miR-7109-5p, hsa-miR-6083, hsa-miR-6866-5p, hsa-miR-524-5p, hsa-miR-6783-5p, hsa-miR-4295, hsa-miR-4435, hsa-miR-181a-5p, hsa-miR-491-3p, hsa-miR-377-5p, hsa-miR-5696, hsa-miR-765, hsa-miR-548av-3p, hsa-miR-6720-5p, hsa-miR-3689c,
hsa-miR-379-5p, hsa-miR-6839-5p, hsa-miR-483-3p, hsa-miR-377-3p, hsa-miR-143-3p, hsa-miR-7856-5p, hsa-miR-1236-3p, hsa-miR-6808-5p, hsa-miR-4667-5p, hsa-miR-1224-3p, hsa-miR-6855-5p, hsa-miR-637, hsa-miR-3690, hsa-miR-552-3p, hsa-miR-6883-5p, hsa-miR-6791-3p, hsa-miR-559, hsa-miR-3169, hsa-miR-6838-5p, hsa-miR-7151-3p, hsa-miR-586, hsa-miR-4683, hsa-miR-548a-5p, hsa-miR-486-3p, hsa-miR-3714,
hsa-miR-4483, hsa-miR-1225-3p, hsa-miR-2115-5p, hsa-miR-4802-5p, hsa-miR-3185, hsa-miR-6831-5p, hsa-miR-219a-2-3p, hsa-miR-6126, hsa-miR-183-3p, hsa-miR-433-5p, hsa-miR-548d-5p, hsa-miR-19b-3p, hsa-miR-3671, hsa-miR-6811-3p, hsa-miR-4466, hsa-miR-4772-3p, hsa-miR-519c-3p, hsa-miR-1976, hsa-miR-5001-3p, hsa-miR-4694-3p, hsa-miR-7-5p, hsa-miR-6823-5p, hsa-miR-7-1-3p, hsa-miR-676-5p, hsa-miR-4536-5p,
hsa-miR-6752-3p, hsa-miR-330-3p, hsa-miR-6792-5p, hsa-miR-211-3p, hsa-miR-6762-3p, hsa-miR-6880-5p, hsa-miR-27b-3p, hsa-miR-4433b-3p, hsa-miR-6124, hsa-miR-1260b, hsa-miR-651-3p, hsa-miR-105-5p, hsa-miR-7111-5p, hsa-miR-4716-3p, hsa-miR-6887-5p, hsa-miR-1228-5p, hsa-miR-4674, hsa-miR-1255b-5p, hsa-miR-4652-3p, hsa-miR-3910, hsa-miR-96-5p, hsa-miR-185-5p, hsa-let-7i-5p, hsa-miR-1305, hsa-let-7f-2-3p,
hsa-miR-6871-3p, hsa-miR-181d-5p, hsa-miR-5584-5p, hsa-miR-4458, hsa-miR-4760-3p, hsa-miR-660-3p, hsa-miR-202-5p, hsa-miR-3926, hsa-miR-4768-3p, hsa-miR-372-5p, hsa-miR-6505-5p, hsa-miR-4728-5p, hsa-miR-6813-3p, hsa-miR-3941, hsa-miR-519b-3p, hsa-miR-2355-5p, hsa-miR-6805-5p, hsa-miR-6856-5p, hsa-miR-5011-5p, hsa-miR-891b, hsa-miR-548ab, hsa-miR-29c-3p, hsa-let-7e-5p, hsa-miR-518a-5p, hsa-miR-4438,
hsa-miR-6780b-5p, hsa-miR-4682, hsa-miR-339-5p, hsa-miR-8073, hsa-miR-4657, hsa-miR-3120-3p, hsa-miR-4325, hsa-miR-7162-5p, hsa-miR-1248, hsa-miR-3125, hsa-miR-367-5p, hsa-miR-4770, hsa-miR-548ah-5p, hsa-miR-203b-3p, hsa-miR-1265, hsa-miR-2681-5p, hsa-miR-8061, hsa-miR-5680, hsa-miR-7114-3p, hsa-miR-6797-3p, hsa-miR-1266-3p, hsa-miR-1243, hsa-miR-4524a-5p, hsa-miR-670-5p, hsa-miR-4696,
hsa-miR-590-3p, hsa-miR-4764-5p, hsa-miR-6802-5p, hsa-miR-618, hsa-miR-6500-3p, hsa-miR-766-3p, hsa-miR-4763-5p, hsa-miR-4802-3p, hsa-miR-5088-3p, hsa-miR-762, hsa-miR-3192-5p, hsa-miR-3121-5p, hsa-miR-28-3p, hsa-miR-1206, hsa-miR-4287, hsa-miR-1278, hsa-miR-6796-5p, hsa-miR-5571-3p, hsa-miR-513c-5p, hsa-miR-100-3p, hsa-miR-4708-5p, hsa-miR-1185-1-3p, hsa-miR-328-5p, hsa-miR-4738-5p, hsa-miR-6796-3p,
hsa-miR-3940-3p, hsa-miR-3670, hsa-miR-4654, hsa-miR-4444, hsa-miR-6836-3p, hsa-miR-302e, hsa-miR-16-2-3p, hsa-miR-548ap-3p, hsa-miR-384, hsa-miR-7849-3p, hsa-miR-563, hsa-miR-548au-5p, hsa-miR-4453, hsa-miR-548f-3p, hsa-miR-5583-5p, hsa-miR-4300, hsa-miR-6854-3p, hsa-miR-3150a-3p, hsa-miR-6736-5p, hsa-miR-4790-3p, hsa-miR-3156-5p, hsa-miR-564, hsa-miR-4731-5p, hsa-miR-6862-5p, hsa-miR-410-5p,
hsa-miR-6754-5p, hsa-miR-6859-5p, hsa-miR-6806-3p, hsa-miR-5682, hsa-miR-4803, hsa-miR-548ar-3p, hsa-miR-6749-3p, hsa-miR-548ad-5p, hsa-miR-514b-5p, hsa-miR-758-3p, hsa-miR-6881-5p, hsa-miR-548aj-5p, hsa-miR-6800-3p, hsa-miR-4279, hsa-miR-654-5p, hsa-miR-548aw, hsa-miR-4538, hsa-miR-581, hsa-miR-4487, hsa-miR-302c-3p, hsa-miR-1273h-5p, hsa-miR-25-3p, hsa-miR-6506-5p, hsa-miR-4634, hsa-miR-181b-2-3p,
hsa-miR-6872-3p, hsa-miR-6808-3p, hsa-miR-4703-5p, hsa-miR-4666a-3p, hsa-miR-4524a-3p, hsa-miR-5002-5p, hsa-miR-4436a, hsa-miR-1283, hsa-miR-1200, hsa-miR-345-3p, hsa-miR-590-5p, hsa-miR-4671-3p, hsa-miR-491-5p, hsa-miR-2682-5p, hsa-miR-92b-5p, hsa-miR-6779-3p, hsa-miR-15b-5p, hsa-miR-6817-3p, hsa-miR-208b-5p, hsa-miR-520c-3p, hsa-miR-1237-5p, hsa-miR-6511a-5p, hsa-miR-7975, hsa-miR-548az-5p, hsa-miR-6734-3p,
hsa-miR-1228-3p, hsa-miR-4680-5p, hsa-miR-6722-5p, hsa-miR-1262, hsa-miR-4470, hsa-miR-4514, hsa-miR-6515-5p, hsa-miR-6858-3p, hsa-miR-4777-3p, hsa-miR-99b-3p, hsa-miR-4719, hsa-miR-3974, hsa-miR-4468, hsa-miR-3149, hsa-miR-6865-5p, hsa-miR-620, hsa-miR-5093, hsa-miR-148a-3p, hsa-miR-129-5p, hsa-miR-93-3p, hsa-miR-493-3p, hsa-miR-525-5p, hsa-miR-4700-3p, hsa-miR-4311, hsa-miR-4452,
hsa-miR-199a-5p, hsa-miR-759, hsa-miR-556-5p, hsa-miR-412-3p, hsa-miR-6790-5p, hsa-miR-1298-3p, hsa-miR-204-5p, hsa-miR-7703, hsa-miR-3659, hsa-miR-6745, hsa-miR-3122, hsa-miR-26b-5p, hsa-miR-500b-3p, hsa-miR-4283, hsa-miR-6508-5p, hsa-miR-4645-5p, hsa-miR-34c-5p, hsa-miR-3913-5p, hsa-miR-7850-5p, hsa-miR-7705, hsa-miR-548ay-3p, hsa-miR-4690-5p, hsa-miR-488-3p, hsa-miR-4726-3p, hsa-miR-205-3p,
hsa-miR-548i, hsa-miR-4784, hsa-miR-27a-3p, hsa-miR-24-3p, hsa-miR-1256, hsa-miR-6807-3p, hsa-miR-107, hsa-miR-3157-5p, hsa-miR-558, hsa-miR-34a-5p, hsa-miR-5007-3p, hsa-miR-622, hsa-miR-676-3p, hsa-miR-192-3p, hsa-miR-9-3p, hsa-miR-4448, hsa-miR-30b-3p, hsa-miR-769-3p, hsa-miR-190a-3p, hsa-miR-337-3p, hsa-miR-887-5p, hsa-miR-921, hsa-miR-4330, hsa-miR-212-5p, hsa-miR-3613-3p,
hsa-miR-4666a-5p, hsa-miR-98-3p, hsa-miR-519d-3p, hsa-miR-6743-5p, hsa-miR-181c-5p, hsa-miR-4454, hsa-miR-8083, hsa-miR-2052, hsa-miR-4744, hsa-miR-6878-3p, hsa-miR-16-5p, hsa-miR-5681a, hsa-miR-208a-3p, hsa-miR-661, hsa-miR-541-3p, hsa-miR-574-5p, hsa-miR-6741-3p, hsa-miR-4644, hsa-miR-758-5p, hsa-miR-6834-5p, hsa-miR-485-5p, hsa-miR-550a-3p, hsa-miR-1324, hsa-let-7d-5p, hsa-miR-30c-5p,
hsa-miR-5586-3p, hsa-miR-7844-5p, hsa-miR-124-3p, hsa-miR-4705, hsa-miR-4742-5p, hsa-miR-942-3p, hsa-miR-511-3p, hsa-miR-3937, hsa-miR-6853-5p, hsa-miR-143-5p, hsa-miR-6810-3p, hsa-miR-500a-3p, hsa-miR-1271-5p, hsa-miR-7852-3p, hsa-miR-497-5p, hsa-miR-6088, hsa-miR-1293, hsa-miR-6726-5p, hsa-miR-944, hsa-miR-6802-3p, hsa-miR-140-3p, hsa-miR-548a-3p, hsa-miR-4755-3p, hsa-miR-92a-3p, hsa-miR-4266,
hsa-miR-548s, hsa-miR-4756-5p, hsa-miR-4503, hsa-miR-449c-5p, hsa-miR-30c-1-3p, hsa-miR-4715-3p, hsa-miR-338-3p, hsa-miR-193b-5p, hsa-miR-190a-5p, hsa-miR-338-5p, hsa-miR-4267, hsa-miR-940, hsa-miR-144-3p, hsa-miR-20b-5p, hsa-miR-103a-3p, hsa-miR-516a-3p, hsa-miR-520a-5p, hsa-miR-1237-3p, hsa-miR-6798-5p, hsa-miR-483-5p, hsa-miR-4253, hsa-miR-6715a-3p, hsa-miR-375-3p, hsa-miR-3686, hsa-miR-4710,
hsa-miR-548w, hsa-miR-6790-3p, hsa-miR-27b-5p, hsa-miR-670-3p, hsa-miR-6767-3p, hsa-miR-616-5p, hsa-miR-532-5p, hsa-miR-1238-5p, hsa-miR-656-3p, hsa-miR-659-3p, hsa-miR-3664-3p, hsa-miR-4650-3p, hsa-miR-340-5p, hsa-miR-3143, hsa-miR-4793-3p, hsa-miR-5583-3p, hsa-miR-297, hsa-miR-181b-5p, hsa-miR-5587-5p, hsa-miR-5197-5p, hsa-miR-4465, hsa-miR-4424, hsa-miR-6758-5p, hsa-miR-371a-5p, hsa-miR-3973,
hsa-miR-296-3p, hsa-miR-5008-5p, hsa-miR-4789-5p, hsa-miR-124-5p, hsa-miR-4732-5p, hsa-miR-4302, hsa-miR-4755-5p, hsa-miR-4291, hsa-miR-1914-3p, hsa-miR-4743-3p, hsa-miR-150-5p, hsa-miR-4516, hsa-miR-1468-3p, hsa-miR-548am-5p, hsa-miR-7158-3p, hsa-miR-5702, hsa-miR-3155b, hsa-let-7g-5p, hsa-miR-4758-5p, hsa-miR-520f-3p, hsa-miR-6502-3p, hsa-miR-30c-2-3p, hsa-miR-3928-5p, hsa-miR-6734-5p, hsa-miR-6507-3p,
hsa-miR-1202, hsa-miR-95-5p, hsa-miR-376c-3p, hsa-let-7b-3p, hsa-miR-548v, hsa-miR-520d-5p, hsa-miR-323a-5p, hsa-miR-4510, hsa-miR-6511b-5p, hsa-miR-4680-3p, hsa-miR-4648, hsa-miR-4500, hsa-miR-6888-5p, hsa-miR-3925-3p, hsa-miR-374b-5p, hsa-miR-596, hsa-miR-4679, hsa-miR-219a-1-3p, hsa-miR-6867-5p, hsa-miR-4776-3p, hsa-miR-633, hsa-miR-4769-5p, hsa-miR-5000-3p, hsa-miR-208a-5p, hsa-miR-373-5p,
hsa-miR-221-5p, hsa-miR-323b-5p, hsa-miR-4773, hsa-miR-4635, hsa-miR-6794-5p, hsa-miR-7154-3p, hsa-miR-6873-3p, hsa-miR-4711-3p, hsa-miR-6843-3p, hsa-miR-548g-3p, hsa-miR-3609, hsa-miR-4662a-5p, hsa-miR-6851-3p, hsa-miR-1233-5p, hsa-miR-6513-5p, hsa-miR-16-1-3p, hsa-miR-3692-3p, hsa-miR-137-3p, hsa-miR-6801-5p, hsa-miR-4434, hsa-miR-561-3p, hsa-miR-3665, hsa-miR-6074, hsa-miR-520h, hsa-miR-3153,
hsa-miR-423-3p, hsa-miR-6499-3p, hsa-miR-544a, hsa-miR-449a, hsa-miR-34b-5p, hsa-miR-4700-5p, hsa-miR-8059, hsa-miR-4714-5p, hsa-miR-874-5p, hsa-miR-6832-5p, hsa-miR-4486, hsa-miR-548c-5p, hsa-miR-920, hsa-miR-7847-3p, hsa-miR-567, hsa-miR-5690, hsa-miR-4689, hsa-miR-3622b-5p, hsa-miR-4441, hsa-miR-6514-3p, hsa-miR-624-3p, hsa-miR-504-3p, hsa-miR-4760-5p, hsa-miR-1253, hsa-miR-3180-5p,
hsa-miR-1910-3p, hsa-miR-6890-3p, hsa-miR-5192, hsa-miR-182-5p, hsa-miR-6788-5p, hsa-miR-146a-3p, hsa-miR-7843-3p, hsa-miR-6869-5p, hsa-miR-216a-5p, hsa-miR-4324, hsa-miR-197-3p, hsa-miR-6736-3p, hsa-miR-6858-5p, hsa-miR-424-5p, hsa-miR-6847-3p, hsa-miR-29b-3p, hsa-miR-3187-3p, hsa-miR-374b-3p, hsa-miR-548ak, hsa-miR-527, hsa-miR-764, hsa-miR-4276, hsa-miR-30a-5p, hsa-miR-6772-3p, hsa-miR-939-3p,
hsa-miR-6780a-5p, hsa-miR-6841-3p, hsa-miR-548az-3p, hsa-miR-5001-5p, hsa-miR-5692a, hsa-miR-4695-5p, hsa-miR-6811-5p, hsa-miR-4691-5p, hsa-miR-6815-5p, hsa-miR-216b-3p, hsa-miR-4477b, hsa-miR-6894-5p, hsa-miR-4668-3p, hsa-miR-146a-5p, hsa-miR-4701-5p, hsa-miR-548y, hsa-miR-6133, hsa-miR-4473, hsa-miR-6787-3p, hsa-miR-4722-3p, hsa-miR-548g-5p, hsa-miR-4477a, hsa-miR-6851-5p, hsa-miR-15a-3p, hsa-miR-6089,
hsa-miR-376a-5p, hsa-miR-29a-3p, hsa-miR-4638-5p, hsa-miR-218-1-3p, hsa-miR-4519, hsa-miR-6885-5p, hsa-miR-6747-3p, hsa-miR-2110, hsa-miR-5193, hsa-miR-1249-5p, hsa-miR-1825, hsa-miR-3620-5p, hsa-miR-135b-5p, hsa-miR-1197, hsa-miR-548bb-5p, hsa-miR-499a-5p, hsa-miR-3907, hsa-miR-3177-5p, hsa-miR-371b-5p, hsa-miR-298, hsa-miR-6879-3p, hsa-miR-6081, hsa-miR-372-3p, hsa-miR-640, hsa-miR-7-2-3p,
hsa-miR-3620-3p, hsa-miR-508-5p, hsa-miR-6819-5p, hsa-miR-223-3p, hsa-miR-3150b-3p, hsa-miR-548t-5p, hsa-miR-4522, hsa-miR-503-5p, hsa-miR-130b-5p, hsa-miR-1304-5p, hsa-miR-4673, hsa-miR-539-5p, hsa-miR-942-5p, hsa-miR-1247-3p, hsa-miR-6779-5p, hsa-miR-2053, hsa-miR-3152-5p, hsa-miR-548b-5p, hsa-miR-1292-5p, hsa-miR-4428, hsa-miR-6073, hsa-miR-519d-5p, hsa-miR-127-5p, hsa-miR-6812-5p, hsa-miR-3137,
hsa-miR-410-3p, hsa-miR-3190-5p, hsa-miR-4733-5p, hsa-miR-6827-3p, hsa-miR-521, hsa-miR-496, hsa-miR-6873-5p, hsa-miR-4670-3p, hsa-miR-421, hsa-miR-381-3p, hsa-miR-7159-5p, hsa-miR-6130, hsa-miR-623, hsa-miR-3923, hsa-miR-4658, hsa-miR-6771-5p, hsa-miR-425-5p, hsa-miR-593-5p, hsa-miR-6134, hsa-miR-4650-5p, hsa-miR-4697-5p, hsa-miR-526b-3p, hsa-miR-3135b, hsa-miR-4471, hsa-miR-130a-3p,
hsa-miR-6759-5p, hsa-miR-4739, hsa-miR-6738-5p, hsa-miR-106b-5p, hsa-miR-1321, hsa-miR-7851-3p, hsa-miR-3117-3p, hsa-miR-2278, hsa-miR-4677-3p, hsa-miR-6870-5p, hsa-miR-4999-5p, hsa-miR-3117-5p, hsa-miR-1261, hsa-miR-10b-5p, hsa-miR-5591-5p, hsa-miR-5197-3p, hsa-miR-26a-5p, hsa-miR-6748-5p, hsa-miR-4491, hsa-miR-6739-3p, hsa-miR-1207-5p, hsa-miR-4423-5p, hsa-miR-6755-5p, hsa-miR-370-3p, hsa-miR-3611,
hsa-miR-20b-3p, hsa-miR-3174, hsa-miR-937-5p, hsa-miR-628-3p, hsa-miR-6819-3p, hsa-miR-4504, hsa-miR-575, hsa-miR-6792-3p, hsa-miR-3935, hsa-miR-99a-5p, hsa-miR-3191-5p, hsa-miR-4676-5p, hsa-miR-6746-5p, hsa-miR-1915-3p, hsa-miR-548at-3p, hsa-miR-6733-5p, hsa-miR-548ap-5p, hsa-miR-130b-3p, hsa-miR-300, hsa-miR-6513-3p, hsa-miR-4270, hsa-miR-451b, hsa-miR-4498, hsa-miR-505-3p, hsa-miR-607,
hsa-miR-770-5p, hsa-miR-3942-5p, hsa-miR-6865-3p, hsa-miR-490-3p, hsa-miR-5572, hsa-miR-1233-3p, hsa-miR-335-3p, hsa-miR-1226-5p, hsa-miR-30e-3p, hsa-miR-199b-5p, hsa-miR-4685-3p, hsa-miR-3927-3p, hsa-miR-6758-3p, hsa-miR-6754-3p, hsa-miR-148b-3p, hsa-miR-3184-5p, hsa-miR-3942-3p, hsa-miR-4775, hsa-miR-423-5p, hsa-miR-520b-3p, hsa-miR-34b-3p, hsa-miR-4501, hsa-miR-25-5p, hsa-miR-619-5p, hsa-miR-4517,
hsa-miR-33b-5p, hsa-miR-6516-5p, hsa-miR-1-3p, hsa-miR-4712-5p, hsa-miR-1257, hsa-miR-4736, hsa-miR-6848-5p, hsa-miR-4437, hsa-miR-3129-3p, hsa-miR-548at-5p, hsa-miR-578, hsa-miR-6833-5p, hsa-miR-409-3p, hsa-miR-4759, hsa-miR-4649-5p, hsa-miR-487a-5p, hsa-miR-4741, hsa-miR-2115-3p, hsa-miR-573, hsa-miR-1260a, hsa-miR-301a-3p, hsa-miR-6799-5p, hsa-miR-520e-3p, hsa-miR-1307-3p, hsa-miR-136-5p,
hsa-miR-30b-5p, hsa-miR-1268a, hsa-miR-4509, hsa-miR-675-5p, hsa-miR-5580-3p, hsa-miR-502-5p, hsa-miR-636, hsa-miR-369-3p, hsa-miR-580-3p, hsa-miR-571, hsa-miR-3908, hsa-miR-3152-3p, hsa-miR-3916, hsa-miR-3915, hsa-miR-4495, hsa-miR-7854-3p, hsa-miR-5693, hsa-miR-3672, hsa-miR-3155a, hsa-miR-4684-5p, hsa-miR-191-5p, hsa-miR-6753-5p, hsa-miR-4701-3p, hsa-miR-3606-5p, hsa-miR-340-3p,
hsa-miR-6868-3p, hsa-miR-4430, hsa-miR-5698, hsa-miR-128-3p, hsa-miR-302d-3p, hsa-miR-32-5p, hsa-miR-610, hsa-miR-93-5p, hsa-miR-203a-3p, hsa-miR-224-3p, hsa-miR-8068, hsa-miR-6760-5p, hsa-miR-584-5p, hsa-miR-190b-5p, hsa-miR-1827, hsa-miR-4645-3p, hsa-miR-222-3p, hsa-miR-548ay-5p, hsa-miR-569, hsa-miR-520g-3p, hsa-miR-1205, hsa-miR-3689d, hsa-miR-939-5p, hsa-miR-6077, hsa-miR-5196-5p,
hsa-miR-1306-5p, hsa-miR-606, hsa-miR-6715b-5p, hsa-miR-1255a, hsa-miR-4272, hsa-miR-7157-5p, hsa-miR-552-5p, hsa-miR-6795-5p, hsa-miR-195-3p, hsa-miR-6833-3p, hsa-miR-147a, hsa-miR-301b-3p, hsa-miR-211-5p, hsa-miR-5006-3p, hsa-miR-362-3p, hsa-miR-4740-3p, hsa-miR-4451, hsa-miR-516b-3p, hsa-miR-452-3p, hsa-miR-4653-3p, hsa-miR-877-5p, hsa-miR-1178-3p, hsa-miR-3202, hsa-miR-125a-3p, hsa-miR-6841-5p,
hsa-miR-2113, hsa-miR-135a-5p, hsa-miR-4433a-3p, hsa-miR-5089-5p, hsa-miR-6864-5p, hsa-let-7c-5p, hsa-let-7a-3p, hsa-miR-3163, hsa-miR-1304-3p, hsa-miR-4637, hsa-miR-4530, hsa-miR-3685, hsa-miR-3934-3p, hsa-miR-7977, hsa-miR-4294, hsa-miR-329-5p, hsa-miR-3929, hsa-miR-142-3p, hsa-miR-33a-3p, hsa-miR-510-3p, hsa-miR-5009-3p, hsa-miR-655-5p, hsa-miR-4735-5p, hsa-miR-3613-5p, hsa-miR-133b,
hsa-miR-646, hsa-miR-1281, hsa-miR-877-3p, hsa-miR-4520-5p, hsa-miR-7160-5p, hsa-miR-329-3p, hsa-miR-218-5p, hsa-miR-3652, hsa-miR-6886-3p, hsa-miR-6784-3p, hsa-miR-3689a-3p, hsa-miR-152-3p, hsa-miR-320a-3p, hsa-miR-6877-3p, hsa-miR-188-3p, hsa-miR-302b-3p, hsa-miR-603, hsa-miR-627-3p, hsa-miR-335-5p, hsa-miR-1909-3p, hsa-miR-1252-5p, hsa-miR-522-3p, hsa-miR-548aq-5p, hsa-miR-551b-5p, hsa-miR-6738-3p,
hsa-miR-8485, hsa-miR-4691-3p, hsa-miR-6769b-5p, hsa-miR-4492, hsa-miR-497-3p, hsa-miR-4485-5p, hsa-miR-6825-5p, hsa-miR-6501-3p, hsa-miR-4786-5p, hsa-miR-208b-3p, hsa-miR-3667-3p, hsa-miR-6809-3p, hsa-miR-494-3p, hsa-miR-4729, hsa-miR-888-5p, hsa-miR-380-5p, hsa-miR-363-5p, hsa-miR-466, hsa-miR-520d-3p, hsa-miR-202-3p, hsa-miR-891a-3p, hsa-miR-133a-3p, hsa-miR-4265, hsa-miR-1267, hsa-miR-3145-5p,
hsa-miR-3156-3p, hsa-miR-6847-5p, hsa-miR-3616-5p, hsa-miR-3170, hsa-miR-99b-5p, hsa-miR-548o-5p, hsa-miR-3666, hsa-miR-1245b-3p, hsa-miR-708-5p, hsa-miR-4779, hsa-miR-215-5p, hsa-miR-151a-3p, hsa-miR-376a-3p, hsa-miR-4420, hsa-miR-1323, hsa-miR-3529-5p, hsa-miR-506-3p, hsa-miR-216a-3p, hsa-miR-2355-3p, hsa-miR-6757-5p, hsa-miR-4768-5p, hsa-miR-548f-5p, hsa-miR-657, hsa-miR-4537, hsa-miR-4255,
hsa-miR-543, hsa-miR-4496, hsa-miR-3179, hsa-miR-4774-3p, hsa-miR-1587, hsa-miR-19a-3p, hsa-miR-7162-3p, hsa-miR-3065-5p, hsa-miR-4457, hsa-miR-6512-3p, hsa-miR-767-5p, hsa-miR-541-5p, hsa-miR-10a-5p, hsa-miR-1180-5p, hsa-miR-544b, hsa-miR-582-5p, hsa-miR-4296, hsa-miR-1227-3p, hsa-miR-302a-3p, hsa-miR-5703, hsa-miR-183-5p, hsa-miR-6771-3p, hsa-miR-6807-5p, hsa-miR-4310, hsa-miR-193b-3p,
hsa-miR-219b-3p, hsa-miR-106a-5p, hsa-miR-8089, hsa-miR-487b-5p, hsa-miR-6829-5p, hsa-miR-519a-3p, hsa-miR-520a-3p, hsa-miR-4747-5p, hsa-miR-6884-5p, hsa-miR-3658, hsa-miR-876-3p, hsa-miR-5000-5p, hsa-miR-6501-5p, hsa-miR-376b-3p, hsa-miR-4794, hsa-miR-186-5p, hsa-miR-4675, hsa-miR-195-5p, hsa-miR-146b-5p, hsa-miR-495-3p, hsa-miR-766-5p, hsa-miR-548ae-5p, hsa-miR-6853-3p, hsa-miR-484, hsa-miR-6744-3p,
hsa-miR-605-3p, hsa-miR-18a-3p, hsa-miR-3175, hsa-miR-548o-3p, hsa-miR-6849-3p, hsa-miR-8057, hsa-miR-367-3p, hsa-miR-6829-3p, hsa-miR-1179, hsa-miR-9-5p, hsa-miR-7109-3p, hsa-miR-3924, hsa-miR-4738-3p, hsa-miR-5692c, hsa-miR-328-3p, hsa-miR-450a-1-3p, hsa-miR-1224-5p, hsa-miR-3184-3p, hsa-miR-17-3p, hsa-miR-6079, hsa-miR-8067, hsa-miR-7110-3p, hsa-miR-6739-5p, hsa-miR-577, hsa-miR-92b-3p,
hsa-miR-4795-5p, hsa-miR-3663-5p, hsa-miR-556-3p, hsa-miR-6875-3p, hsa-miR-214-5p, hsa-miR-3662, hsa-miR-889-3p, hsa-miR-3133, hsa-miR-498-5p, hsa-miR-4252, hsa-miR-6510-5p, hsa-miR-33a-5p, hsa-miR-449b-5p, hsa-miR-186-3p, hsa-miR-520f-5p, hsa-miR-3135a, hsa-miR-145-5p, hsa-miR-4322, hsa-miR-6871-5p, hsa-miR-125a-5p, hsa-miR-383-5p, hsa-miR-6729-5p, hsa-let-7f-5p, hsa-miR-6864-3p, hsa-miR-6840-3p,
hsa-miR-30d-5p, hsa-miR-6785-5p, hsa-miR-5582-3p, hsa-miR-23b-3p, hsa-miR-6818-5p, hsa-miR-1276, hsa-miR-4646-5p, hsa-miR-6737-5p, hsa-miR-548ar-5p, hsa-miR-6837-3p, hsa-miR-4307, hsa-miR-7106-5p, hsa-miR-7156-3p, hsa-miR-6730-5p, hsa-miR-6715b-3p, hsa-miR-3614-5p, hsa-miR-455-3p, hsa-miR-4723-5p, hsa-miR-6780a-3p, hsa-miR-4488, hsa-miR-454-3p, hsa-miR-6821-3p, hsa-miR-373-3p, hsa-miR-3674, hsa-miR-6793-3p,
hsa-miR-548h-5p, hsa-miR-181b-3p, hsa-miR-664a-5p, hsa-miR-3124-3p, hsa-miR-504-5p, hsa-miR-376a-2-5p, hsa-miR-3925-5p, hsa-miR-3675-3p, hsa-miR-545-3p, hsa-miR-1277-5p, hsa-miR-6854-5p, hsa-miR-6845-3p, hsa-miR-1301-5p, hsa-miR-4722-5p, hsa-miR-5186, hsa-miR-30e-5p, hsa-miR-20a-5p, hsa-miR-4254, hsa-miR-579-3p, hsa-let-7a-5p, hsa-miR-5010-3p, hsa-miR-588, hsa-let-7f-1-3p, hsa-miR-548j-5p, hsa-miR-665,
hsa-miR-548as-3p, hsa-miR-3190-3p, hsa-miR-1270, hsa-miR-18a-5p, hsa-miR-363-3p, hsa-miR-7155-5p, hsa-miR-4321, hsa-miR-548aa, hsa-miR-1303
